Organism: Mus musculus
Source: Rat Genome Database disease ontology annotations
Evidence codes: IAGP association of genotype and phenotype; ISO sequence orthology

Genes annotated directly (4):
- Tnni3 (troponin I, cardiac 3): IAGP from MouseDO; ISO from OMIM; ISO from ClinVar PMID:10731705
- Fhod3 (formin homology 2 domain containing 3): ISO from ClinVar PMID:25741868
- Tnnt2 (troponin T2, cardiac): ISO from ClinVar PMID:17576681
- Tsc2 (TSC complex subunit 2): ISO from ClinVar PMID:25741868

Disease: hypertrophic cardiomyopathy 7
A familial hypertrophic cardiomyopathy that has material basis in heterozygous mutation in the TNNI3 gene on chromosome 19q13.4.
Identifier: DOID:0110313
Synonyms: CMH7; familial hypertrophic cardiomyopathy 7
Parent terms: is a familial hypertrophic cardiomyopathy
